Organism: Homo sapiens
Source: Enrichr library Rummagene transcription factors
Set type: gene sets mined from supplementary tables of open-access papers
Resource: https://rummagene.com/

Genes (37):
AKAP12 ALDOC AMPD3 BHLHE40 BNIP3L CRABP2 CTNNAL1 ERRFI1 FAM162A FEM1C GAPDH GBE1 GPI IGFBP5 KLF4 MAFF NOL3 P4HA2 PDK3 PFKFB3 PGAM1 PGAM4 PLOD2 PRKCQ RIMKLA
RIOK3 RORA S100A10 SLC16A3 SPAG4 STC1 TIMP3 TLCD3A TMEM45A TSC22D2 WDR54 ZBTB43

Gene set: PMC10265544-supplementary Table 1.pdf-1-ZNF395 ZNF395
Study: PMC10265544
